GO term: low-affinity IgG receptor activity
Species: Rattus norvegicus
Database: Gene Ontology annotations
Description: Combining with low affinity with an immunoglobulin of an IgG isotype via the Fc region, and transmitting the signal from one side of the membrane to the other to initiate a change in cell activity.
Identifier: GO:0019772
Synonyms: low affinity IgG receptor activity
Parent terms: is a IgG receptor activity
Aspect: molecular function
Evidence codes: ISO sequence orthology

Genes annotated directly (2):
- Fcgr2b (Fc gamma receptor 2B): enables, ISO
- Fcgr3a (Fc gamma receptor 3A): enables, ISO
